# Monomorphic ventricular tachycardia

Organism: Homo sapiens
Source: Human Phenotype Ontology gene annotations

A type of ventricular tachycardia that is characterized by uniform QRS complexes within each lead (i.e., each QRS is identical or nearly so).

Genes with this phenotype in their diseases (2):
- LMOD2 (leiomodin 2): cardiomyopathy, dilated, 2G (OMIM:619897, 1/1)
- POPDC2 (popeye domain cAMP effector 2): Cardiac Conduction Disease with or without Dilated Cardiomyopathy 2 (OMIM:621367, 3/4)

Further genes annotated to more specific terms (1):
- SCN5A (sodium voltage-gated channel alpha subunit 5)

Identifier: HP:0031676
Parent terms: is a Ventricular tachycardia
Child terms with annotated genes: Ventricular flutter (1)
